GO term: sensitization
Species: Rattus norvegicus
Database: Gene Ontology annotations
Description: An increased in a behavioral response to a repeated stimulus. For example, a shock to the tail of the marine snail Aplysia, to which the snail responds by withdrawing its gill, will result in increased gill withdrawal the next time the skin is touched.
Identifier: GO:0046960
Parent terms: is a nonassociative learning
Aspect: biological process
Evidence codes: IEA electronic annotation; IEP expression pattern; IMP mutant phenotype; ISO sequence orthology

Genes annotated directly (5):
- Grin2b (glutamate ionotropic receptor NMDA type subunit 2B): involved in, IMP PMID:19167822
- Htr2c (5-hydroxytryptamine receptor 2C): involved in, IMP PMID:20814782; IEA
- Drd1 (dopamine receptor D1): acts upstream of or within, ISO
- Drd5 (dopamine receptor D5): acts upstream of or within, ISO
- Htr2a (5-hydroxytryptamine receptor 2A): involved in, IMP PMID:20814782; IEP PMID:25933953; IEA
